SC-14016 (PIAS1)
Homo sapiens, Harmonizome dataset NURSA Protein Complexes

Set type: protein complex
Association: protein-protein complex associations by identification of protein in complex recovered using IP-MS
Measurement: protein complex by immuno-precipitation followed by mass spectrometry

Genes (38):
ACTB C4A CCAR2 CEP170 DCD DOCK7 DSG1 DSP EEF1G EPRS1 FLG2 FLNA HNRNPU HRNR HSPA1A HSPA1L HSPA5 HSPA8 HSPB1 JUP LMNA LRCH1 MEF2A METTL3 NUMA1
OR2T35 PBRM1 PIAS1 PPFIA3 RAB37 RARS1 RUVBL1 TACC3 TARDBP TRIM21 TUBA1C TUBB UBQLN1
